Organism: Homo sapiens
Source: Harmonizome dataset GO Biological Process Annotations
Set type: biological process
Association: gene-biological process associations from curated gene annotations
Measurement: association by literature curation

Genes (37):
WNT10B CTC1 FHL1 CLSPN NEK10 RAD51B RNASEH2B ATM RAD51C CDC7 CCNB3 CCNA1 KIF14 CDK4 PKIA CCND1 USP47 CAMK2D PBX1 BRD4 DBF4B RCC2 HUS1 APP HACD1
CCNA2 NAE1 MACROH2A1 HUS1B VPS4B KCNH5 RAB11A SIN3A CHEK1 CENPF TICRR PHOX2B

Gene set: regulation of cell cycle g2/m phase transition
Any process that modulates the frequency, rate or extent of cell cycle G2/M phase transition. (Gene Ontology, GO_1902749)
Link: http://amigo.geneontology.org/amigo/term/GO:1902749
